Organism: Arabidopsis thaliana
Source: Gene Ontology annotations
Aspect: biological process
Evidence codes: IBA biological aspect of ancestor; IMP mutant phenotype

Genes annotated directly (1):
- ABAP1 (ARMADILLO BTB protein 1): involved in, IMP PMID:18818695; IBA

Further genes annotated to more specific terms (9):
AT3G02820, SMT2, GTL1, ERMO2, HPY2, DEL1, ATIM, APC10, MEE22

GO term: negative regulation of DNA-templated DNA replication
Any process that stops, prevents, or reduces the frequency, rate or extent of DNA-dependent DNA replication.
Identifier: GO:2000104
Synonyms: negative regulation of DNA-dependent DNA replication
Parent terms: is a negative regulation of DNA replication; is a regulation of DNA-templated DNA replication
Regulates: negatively regulates DNA-templated DNA replication
Child terms with annotated genes: negative regulation of DNA endoreduplication (7); replication fork arrest (2)
